MP_SEMINAL_VESICLE_HYPOPLASIA
Mus musculus, MSigDB 2026.2.Mm, Mammalian Phenotype Ontology

decrease in the number of normal cells in normal arrangement in the seminal vesicle, typically resulting in decreased size

Exact source: MP:0005148

Members (5):
Arx, Ggt1, Star, Lhcgr, Kiss1r
